# Eplpp

Organism: Caenorhabditis elegans
Source: WormBase anatomy annotations

embryonic cell

Genes expressed here (9):
- elt-2 (Transcription factor elt-2): WBPaper00003129
- F53H8.3 (Major facilitator superfamily (MFS) profile domain-containing protein): WBPaper00005281
- ges-1 (Gut esterase 1): WBPaper00040986
- hcp-3 (Histone H3-like centromeric protein hcp-3): uncertain, WBPaper00005281
- nhr-79 (Nuclear hormone receptor family member nhr-79;Nuclear receptor domain-containing protein): WBPaper00005281
- odd-1 (Protein odd-skipped-related 1)
- pal-1 (Homeobox protein pal-1): WBPaper00040986
- R144.3 (C2H2-type domain-containing protein): WBPaper00040986
- rsks-1 (Ribosomal protein S6 kinase beta): WBPaper00005281

Identifier: WBbt:0005854
Parent terms: is a E lineage cell; is a embryonic cell
